# ADCK1 (aarF domain containing kinase 1)

Organism: Homo sapiens
Source: KEA3, ARCHS4.coexp library
Content: genes co-expressed with the kinase across public RNA-seq samples

Co-expressed genes (300):
PLA2G2C, RPL21P135, TMEM52B, OLA1P2, INGX, TMEM68, HYPK, KCTD9P4, CSTL1, MSH5, CLCN2, ZNF99, NBPF13P, SCRG1, MTND4P30, HCAR1, RNFT2, NOSIP, NLGN3, AK9, NPFFR1, GIPR, MAS1, SIRT5, RPS3AP12,
VENTX, SYNE4, TMEFF2, PCDHGA6, NANOG, LRRC57, MPLKIP, ATP1A4, CCDC158, PSPN, CA5A, DPH1, MPV17, TATDN3, PRSS27, GTF2IRD2, AP4S1, LASP1NB, AAMDC, ZIK1P1, OR7D2, SLC22A17, MDS2, LY6G5B, MYCBPAP,
HSCB, LRRC36, UNGP1, ABHD16A, ZBTB8A, SHH, CRYBB2P1, ELOF1, SH2D3A, PKD1L2, PLPPR1, FUT1, POU5F1P6, SDR39U1, PUS1, CLVS1, MOGAT3, GPATCH2L, VDAC1P12, APOC1P1, PLA2G4C, KRT8P1, CCDC38, TXN2, BDH1,
HRH4, ZNF70, ZNF891, MSRB1, NCMAP, CFAP74, SNX22, SPIRE2, CACNB2, ZNF527, SLC28A2, KIRREL3, ZNF554, TMEM236, BEX1, ZNF157, ZNF385C, STMND1, NARF, RABEPK, GYG2P1, NMNAT1, PRDX2, CCNB3P1, SERF1A,
KRT42P, BEX4, DECR2, ABHD18, SNTG1, TPI1, IP6K2, MTND2P30, DOP1B, SEC14L6, DISP2, CTAGE16P, ZIM3, LRRD1, OPRD1, SPATA33, ZNF250, SLC36A2, ETFBKMT, ACBD7, LRRC2, C5AR2, ZNF716, PDCD6IPP2, UBIAD1,
TRIM73, HMGCL, RPS6KB2, ZMAT1, ZNF835, MCRS1, RDH13, ZKSCAN3, HERC2P8, ZNF396, PLCE1, RHBG, SLC26A8, TMC7, OSGEP, ZNF713, TAS2R4, PDE4C, GRK4, NEUROD1, NONOP2, ZNF665, PDZD7, ARSG, APCDD1,
SLC7A14, SDHAF4, CUEDC2, FAM221A, ZBTB8B, PDILT, PXMP4, MRLN, MRPS17, RBM22P2, TMPRSS11BNL, CYP3A43, NRM, RBFA, POLR3K, NVL, SLC25A21, GATB, PNLIPP1, CCDC142, STPG1, ZNF785, TAF1L, XKR9, ADRA1A,
CDH7, COQ6, AUNIP, FAHD2CP, ZNF793, COQ4, ZDHHC24, NEK5, RPLP0P2, SLC68A1, ZNF839P1, SPRYD4, CATSPERG, AAR2, SLFN13, GEMIN8, GALNT16, MPV17L, KIF6, SFXN5, CCDC163, ZNF345, XKR5, SCG5, ZNF662,
TCEANC2, SLC6A11, GTF2IP7, OTUD1, MPP2, PRKN, PRR19, NOS2P3, RAB11FIP4, CNR2, BCAS4, TCTN2, SLC9A4, MRPS17P1, TAF8, GEMIN6, TMEM222, CYP27C1, ZBTB3, TRIM61, RAB2A, TSLIG3C, KCNG4, MCOLN1, VENTXP4,
SLC52A1, BEX2, ZNF506, BNIP3P28, SWSAP1, TYRO3, CARD14, ADGRD2, FSD1, IFT22, ZNF844, ZNF674, SLC14A2, RPS6P20, ZNF556, RPAIN, ZNF726, TMEM266, CPT1C, PCDH11Y, HERC2P5, WDR73, PABIR3, TMEM213, FOXI3,
DHODH, SLC35G2, CFTRP1, PDE4DIPP1, ALG1L6P, ZNF843, LYRM4, SYS1, FBXO48, NPAP1P3, IZUMO2, TCF23, SFXN2, HSD11B1L, PCDHGA8, PPP5D1P, ATP6AP1L, STOML1, USHBP1, TSPAN10, P2RX5-TAX1BP3, CEACAM22P, CRPPA, BNIP3P37, SLC35E2A,
SLC27A1, WDR54, XPNPEP3, FAM153CP, LRRC37A5P, CRHR2, MMP20, RASGRP3, KRTAP9-6, IMMP1L, ZNF660, KIR3DX1, FN3K, MANSC1, DMC1, AMD1P4, NUGGC, ATAD3B, GCG, MAP3K15, PAAF1, ZNF774, METTL22, KRTAP12-4, FRMPD1
